# autosomal recessive intellectual developmental disorder 82

Organism: Drosophila melanogaster
Source: Alliance of Genome Resources disease annotations
Evidence codes: IEA electronic annotation

An autosomal recessive intellectual developmental disorder characterized by global developmental delay with motor and speech delay, variably impaired intellectual development, and behavioral abnormalities has material basis in homozygous mutation in the NSUN6 gene on chromosome 10p12.

Associated genes (1):
- CG11109 (uncharacterized protein): implicated via orthology, IEA based on NSUN6 (Hsa)

Identifier: DOID:0060947
Parent terms: is a autosomal recessive intellectual developmental disorder
